Organism: Homo sapiens
Source: miEAA, NPInter precursor

microRNAs (5):
hsa-mir-1260b hsa-mir-148a hsa-mir-148b hsa-mir-24-1 hsa-mir-98

microRNA set: SNF8
